Gene list: odorant binding
Species: Homo sapiens
Database: Harmonizome dataset GO Molecular Function Annotations 2015
Description: Interacting selectively and non-covalently with an odorant, any substance capable of stimulating the sense of smell. (Gene Ontology, GO_0005549)
Link: http://amigo.geneontology.org/amigo/term/GO:0005549
Set type: molecular function

Genes (83):
- OR5M1 (olfactory receptor family 5 subfamily M member 1)
- OR5B12 (olfactory receptor family 5 subfamily B member 12)
- OR8D1 (olfactory receptor family 8 subfamily D member 1)
- OR5D13 (olfactory receptor family 5 subfamily D member 13)
- OR5B3 (olfactory receptor family 5 subfamily B member 3)
- OR5J2 (olfactory receptor family 5 subfamily J member 2)
- OR10Q1 (olfactory receptor family 10 subfamily Q member 1)
- OR6Q1 (olfactory receptor family 6 subfamily Q member 1)
- OR5H15 (olfactory receptor family 5 subfamily H member 15)
- OR8D2 (olfactory receptor family 8 subfamily D member 2)
- OR5M11 (olfactory receptor family 5 subfamily M member 11)
- OR5M3 (olfactory receptor family 5 subfamily M member 3)
- OR5H6 (olfactory receptor family 5 subfamily H member 6)
- OR9Q2 (olfactory receptor family 9 subfamily Q member 2)
- OR5M10 (olfactory receptor family 5 subfamily M member 10)
- OR8H2 (olfactory receptor family 8 subfamily H member 2)
- OR8D4 (olfactory receptor family 8 subfamily D member 4)
- OR9I1 (olfactory receptor family 9 subfamily I member 1)
- OR5AC2 (olfactory receptor family 5 subfamily AC member 2)
- OR14C36 (olfactory receptor family 14 subfamily C member 36)
- OR8B12 (olfactory receptor family 8 subfamily B member 12)
- OR5D18 (olfactory receptor family 5 subfamily D member 18)
- OR8J3 (olfactory receptor family 8 subfamily J member 3)
- OR5B21 (olfactory receptor family 5 subfamily B member 21)
- OR5I1 (olfactory receptor family 5 subfamily I member 1)
- OR5L2 (olfactory receptor family 5 subfamily L member 2)
- OR8I2 (olfactory receptor family 8 subfamily I member 2)
- OR5H14 (olfactory receptor family 5 subfamily H member 14)
- OR9G4 (olfactory receptor family 9 subfamily G member 4)
- OR5C1 (olfactory receptor family 5 subfamily C member 1)
- OR14I1 (olfactory receptor family 14 subfamily I member 1)
- OR8H1 (olfactory receptor family 8 subfamily H member 1)
- OR10V1 (olfactory receptor family 10 subfamily V member 1)
- OR11L1 (olfactory receptor family 11 subfamily L member 1)
- OR8K1 (olfactory receptor family 8 subfamily K member 1)
- OR5A1 (olfactory receptor family 5 subfamily A member 1)
- LCN9 (lipocalin 9)
- OR8B2 (olfactory receptor family 8 subfamily B member 2)
- OR5M8 (olfactory receptor family 5 subfamily M member 8)
- OR8U3 (olfactory receptor family 8 subfamily U member 3)
- OR9K2 (olfactory receptor family 9 subfamily K member 2)
- OR8H3 (olfactory receptor family 8 subfamily H member 3)
- OR5M9 (olfactory receptor family 5 subfamily M member 9)
- OR5AR1 (olfactory receptor family 5 subfamily AR member 1)
- OR5B17 (olfactory receptor family 5 subfamily B member 17)
- OR6B3 (olfactory receptor family 6 subfamily B member 3)
- OR5W2 (olfactory receptor family 5 subfamily W member 2)
- OR5AK2 (olfactory receptor family 5 subfamily AK member 2)
- OR8A1 (olfactory receptor family 8 subfamily A member 1)
- OR5D14 (olfactory receptor family 5 subfamily D member 14)
- OR8U1 (olfactory receptor family 8 subfamily U member 1)
- OR14A16 (olfactory receptor family 14 subfamily A member 16)
- OR5AU1 (olfactory receptor family 5 subfamily AU member 1)
- OR5AS1 (olfactory receptor family 5 subfamily AS member 1)
- OR6B2 (olfactory receptor family 6 subfamily B member 2)
- OR5K1 (olfactory receptor family 5 subfamily K member 1)
- OR5AP2 (olfactory receptor family 5 subfamily AP member 2)
- OR5B2 (olfactory receptor family 5 subfamily B member 2)
- OR5K3 (olfactory receptor family 5 subfamily K member 3)
- OR13A1 (olfactory receptor family 13 subfamily A member 1)
- OR6P1 (olfactory receptor family 6 subfamily P member 1)
- OR9Q1 (olfactory receptor family 9 subfamily Q member 1)
- OR5A2 (olfactory receptor family 5 subfamily A member 2)
- OR5K4 (olfactory receptor family 5 subfamily K member 4)
- OR5L1 (olfactory receptor family 5 subfamily L member 1)
- OR8K3 (olfactory receptor family 8 subfamily K member 3 (gene/pseudogene))
- OR10J1 (olfactory receptor family 10 subfamily J member 1)
- OR5K2 (olfactory receptor family 5 subfamily K member 2)
- OR8B3 (olfactory receptor family 8 subfamily B member 3)
- OR5P3 (olfactory receptor family 5 subfamily P member 3)
- OR8J1 (olfactory receptor family 8 subfamily J member 1)
- OR8B8 (olfactory receptor family 8 subfamily B member 8)
- OBP2B (odorant binding protein 2B)
- OR8B4 (olfactory receptor family 8 subfamily B member 4)
- OR5D16 (olfactory receptor family 5 subfamily D member 16)
- OBP2A (odorant binding protein 2A)
- OR8K5 (olfactory receptor family 8 subfamily K member 5)
- OR5AN1 (olfactory receptor family 5 subfamily AN member 1)
- OR5P2 (olfactory receptor family 5 subfamily P member 2)
- OR5H1 (olfactory receptor family 5 subfamily H member 1)
- OR14J1 (olfactory receptor family 14 subfamily J member 1)
- OR10W1 (olfactory receptor family 10 subfamily W member 1)
- OR5H2 (olfactory receptor family 5 subfamily H member 2)
